microRNA set: Basal transcription factors
Species: Mus musculus
Database: miEAA, KEGG mature

microRNAs (70):
mmu-miR-466o-3p mmu-miR-3087-3p mmu-miR-17-5p mmu-miR-669f-3p mmu-miR-669b-5p mmu-miR-466p-5p mmu-miR-3103-3p mmu-miR-709 mmu-miR-3064-5p mmu-miR-759 mmu-miR-5135 mmu-miR-292a-5p mmu-miR-1198-5p mmu-miR-5113 mmu-miR-10b-5p mmu-miR-467f mmu-miR-3110-5p mmu-miR-329-3p mmu-miR-466k mmu-miR-155-5p mmu-miR-466d-5p mmu-miR-339-5p mmu-miR-703 mmu-miR-539-3p mmu-miR-338-3p
mmu-miR-706 mmu-miR-466f-3p mmu-miR-466i-3p mmu-miR-5125 mmu-miR-1187 mmu-miR-10a-5p mmu-miR-3057-3p mmu-miR-362-3p mmu-miR-129-2-3p mmu-miR-3470b mmu-miR-511-3p mmu-miR-3474 mmu-miR-5101 mmu-miR-19b-3p mmu-miR-188-3p mmu-miR-186-5p mmu-miR-129-1-3p mmu-miR-466l-5p mmu-miR-5110 mmu-miR-1192 mmu-miR-466e-5p mmu-miR-139-5p mmu-miR-298-5p mmu-miR-495-3p mmu-miR-149-5p
mmu-miR-5098 mmu-miR-290a-5p mmu-miR-381-3p mmu-miR-212-5p mmu-miR-3082-5p mmu-miR-3102-3p mmu-miR-324-3p mmu-miR-3085-3p mmu-miR-3093-5p mmu-miR-466m-3p mmu-miR-691 mmu-miR-323-3p mmu-miR-181a-5p mmu-miR-190a-5p mmu-miR-223-3p mmu-miR-3073a-3p mmu-miR-1194 mmu-miR-466i-5p mmu-miR-301b-3p mmu-miR-466a-5p
